NRF2 ARE regulation
Homo sapiens, Harmonizome dataset WikiPathways Pathways 2024

Link: https://www.wikipathways.org/pathways/WP4357.html
Set type: pathway
Association: protein-pathway associations from curated pathways
Measurement: association by literature curation

Genes (23):
- MAPK8 (mitogen-activated protein kinase 8)
- PIK3CA (phosphatidylinositol-4,5-bisphosphate 3-kinase catalytic subunit alpha)
- NFE2L2 (NFE2 like bZIP transcription factor 2)
- PGAM5 (PGAM family member 5, mitochondrial serine/threonine protein phosphatase)
- INSR (insulin receptor)
- GSK3B (glycogen synthase kinase 3 beta)
- GCLM (glutamate-cysteine ligase modifier subunit)
- FYN (FYN proto-oncogene, Src family tyrosine kinase)
- YES1 (YES proto-oncogene 1, Src family tyrosine kinase)
- HMOX1 (heme oxygenase 1)
- GSTA2 (glutathione S-transferase alpha 2)
- CUL3 (cullin 3)
- KEAP1 (kelch like ECH associated protein 1)
- EPHB2 (EPH receptor B2)
- SRC (SRC proto-oncogene, non-receptor tyrosine kinase)
- SLC7A11 (solute carrier family 7 member 11)
- RBX1 (ring-box 1)
- PRKCA (protein kinase C alpha)
- MAF (MAF bZIP transcription factor)
- GCLC (glutamate-cysteine ligase catalytic subunit)
- AIMP2 (aminoacyl tRNA synthetase complex interacting multifunctional protein 2)
- NQO1 (NAD(P)H quinone dehydrogenase 1)
- CEBPB (CCAAT enhancer binding protein beta)
